Organism: Caenorhabditis elegans
Source: Gene Ontology annotations
Aspect: biological process
Evidence codes: IBA biological aspect of ancestor; IEA electronic annotation; NAS non-traceable author statement

Genes annotated directly (5):
- mon-2 (Monensin-resistant homolog 2): involved in, NAS PMID:30213940
- pad-1 (Protein pad-1): involved in, NAS PMID:30213940; IEA
- rab-14 (Ras-related protein Rab-14): involved in, IEA; IBA
- T03F1.12 (Protein SYS1 homolog): involved in, IBA
- tat-5 (Phospholipid-transporting ATPase;putative phospholipid-transporting ATPase tat-5): involved in, NAS PMID:30213940

Complexes and other annotated entities (1):
- tat-5-mon-2-pad-1, golgi transporter complex: involved in, NAS PMID:30213940

GO term: Golgi to endosome transport
The directed movement of substances from the Golgi to early sorting endosomes. Clathrin vesicles transport substances from the trans-Golgi to endosomes.
Identifier: GO:0006895
Synonyms: Golgi to endosome vesicle-mediated transport; TGN to endosome transport; trans-Golgi to endosome transport
Parent terms: is a post-Golgi vesicle-mediated transport; is a cytosolic transport
